Set: TG(22:5(4Z,7Z,10Z,13Z,16Z)/20:5(5Z,8Z,11Z,14Z,17Z)/22:6(4Z,7Z,10Z,13Z,16Z,19Z))
Species: Homo sapiens
Database: Harmonizome dataset HMDB Metabolites of Enzymes
Link: http://www.hmdb.ca/metabolites/HMDB55123
Set type: metabolite
Association: protein-metabolite associations by manual literature curation
Measurement: association by literature curation

Genes (34):
APOA1 APOA4 APOA5 APOB APOC3 APOE CD36 CEL CES1 CETP CPT1A CPT1B CPT2 DGAT1 DGAT2 LIPA LIPC LIPE LIPF LIPG LPL MGLL MOGAT1 MOGAT2 MOGAT3
MTTP P4HB PLB1 PNLIP PNLIPRP1 PNLIPRP2 PNPLA3 PNPLA4 SLC27A1
